regulation of protein kinase B signaling
Homo sapiens, miEAA, miRPathDB GO Biological process mature

microRNAs (37):
- hsa-miR-206
- hsa-miR-101-3p
- hsa-miR-135a-5p
- hsa-miR-125b-5p
- hsa-miR-625-3p
- hsa-miR-128-3p
- hsa-miR-34a-5p
- hsa-miR-200a-3p
- hsa-miR-223-3p
- hsa-miR-143-3p
- hsa-miR-6826-5p
- hsa-miR-429
- hsa-miR-199a-3p
- hsa-miR-138-5p
- hsa-miR-124-3p
- hsa-miR-27a-5p
- hsa-miR-199a-5p
- hsa-miR-200b-3p
- hsa-miR-133b
- hsa-miR-132-3p
- hsa-miR-301a-5p
- hsa-miR-193a-3p
- hsa-miR-574-3p
- hsa-miR-152-3p
- hsa-miR-126-3p
- hsa-miR-29b-3p
- hsa-miR-9-3p
- hsa-miR-29a-3p
- hsa-miR-130a-3p
- hsa-miR-224-5p
- hsa-miR-144-3p
- hsa-miR-140-5p
- hsa-miR-376c-3p
- hsa-miR-19a-3p
- hsa-miR-22-3p
- hsa-miR-145-5p
- hsa-miR-200c-3p
